Relations of Homo sapiens DAPK2 in MSigDB transcription factor motif sets, through Pathway Commons

DAPK2 has its expression controlled by SP1.